# tRNA C3-cytosine methylation

Organism: Candidozyma auris
Source: Gene Ontology annotations
Aspect: biological process
Evidence codes: IEA electronic annotation

The process whereby a cytosine in a tRNA is methylated at position 3 of the cytosine.

Genes annotated directly (1):
- B9J08_000942: acts upstream of or within, IEA

Identifier: GO:0106217
Parent terms: is a tRNA methylation
